inositol 1,4,5-trisphosphate receptor activity involved in regulation of postsynaptic cytosolic calcium levels
Homo sapiens, SynGO

GO term: GO:0098695

Annotated genes (1):
- ITPR1 (inositol 1,4,5-trisphosphate receptor type 1): PMID 11117745 (intacttissue, generic, knockout, antagonist)
